Organism: Homo sapiens
Source: KEA3, PTMsigDB library
Content: substrates from PTMsigDB

Substrates (12):
STAT3 LCK FYN LYN SRC YES1 STAT5A STAT5B HCK ELMO1 ELMO2 AKT1

Kinase: AXL (AXL receptor tyrosine kinase)
